Organism: Homo sapiens
Source: Enrichr library Rare Diseases GeneRIF ARCHS4 Predictions
Set type: genes associated with a disease
Resource: https://www.ncbi.nlm.nih.gov/gene/about-generif

Genes (200):
CCNF, MRPL37, CDC45, NUDC, CDC37, URB2, PLK1, MCM2, TOMM40, RPL8, TRAP1, PSMG1, RNPS1, PRC1, KIF2C, STIP1, E2F1, MYBBP1A, TFDP1, RRS1, CTPS1, EIF4G1, SSNA1, HNRNPF, CDT1,
NME2, TRIM28, FARSA, XRCC6, ARHGAP11A, RUVBL2, MCM3, KIF22, KIFC1, POLD2, TTLL12, EIF4H, RCC1, PTBP1, FOXM1, PES1, CDC25A, LSM4, CCDC137, PHB1, CDC6, PFAS, TROAP, NCLN, NOP14,
GEMIN4, FEN1, NPM3, WDR4, UNG, CCT7, UBE2S, HNRNPUL1, LONP1, ARMC6, TK1, ZMYND19, RAVER1, CDCA5, CCNA2, LIG1, THOP1, PPRC1, ADRM1, PPP5C, GATAD2A, NELFB, RRP1B, PPP4C, TCOF1,
RNF40, HNRNPAB, POLE, GRWD1, CCT5, LRRC59, CLUH, IPO4, AK2, EIF5A, MCM5, AHCY, HDGF, IFRD2, NOC2L, TICRR, SMPD4, C1QBP, RRP9, FANCI, CCT6A, ESPL1, TYMS, ALYREF, RANBP1,
FBL, RRP1, INCENP, MDH2, DDX39A, DCAF15, PSMD3, PKMYT1, POLR2E, SNRPA, SLC1A5, MCM4, HNRNPL, CDC20, NCAPD3, EEF2, GCN1, PARP1, PYCR1, POLD1, RCC2, PPAN, CCT3, SHCBP1, MRPL4,
ADISSP, TUBG1, MRPS34, PRPS1, TKT, AURKAIP1, PRELID1, CHAF1A, PA2G4, CCDC86, MRTO4, IRAK1, NOLC1, PDCD11, PPM1G, DHX37, POLRMT, ILF3, WDR5, ATAD3A, CHTF18, TRIP13, PPIA, MRPS2, NOP2,
LMNB2, CHERP, FKBP4, SPAG5, MTHFD1, WDR18, MRPL12, RBM42, PRPF19, SRRT, SRM, NUP62, MCM7, PSME3, SNRPB, U2AF2, NCAPD2, H2AX, SRSF2, LMNB1, IMP4, CYC1, RANGAP1, VARS1, PHB2,
NCAPH, ELAC2, PCNA, KLF16, PRMT1, TCF19, EIF3B, SSRP1, MAZ, CAD, MYBL2, HCFC1, HASPIN, WDR77, CCT4, KHSRP, TPX2, NCAPG2, TUFM, NUP188, DNMT1, NUP205, SF3B4, SGTA, DDX54

Gene set: Wolf-Hirschhorn syndrome
